Muscular fasciculation
Homo sapiens, DisGeNET, all sources

UMLS: C0015644
Class: Sign or Symptom

Score 0.3 or more (1):
BCHE

Score 0.1 to 0.3 (56):
- SOD1 (superoxide dismutase 1)
- ATXN2 (ataxin 2)
- TFG (trafficking from ER to golgi regulator)
- JAG1 (jagged canonical Notch ligand 1)
- AR (androgen receptor)
- DCTN1 (dynactin subunit 1)
- FUS (FUS DNA/RNA binding protein)
- GLA (galactosidase alpha)
- GLRA1 (glycine receptor alpha 1)
- GLRB (glycine receptor beta)
- GRN (granulin precursor)
- HEXB (hexosaminidase subunit beta)
- HINT1 (histidine triad nucleotide binding protein 1)
- HNRNPA1 (heterogeneous nuclear ribonucleoprotein A1)
- HNRNPA2B1 (heterogeneous nuclear ribonucleoprotein A2/B1)
- HSPB1 (heat shock protein family B (small) member 1)
- MAPT (microtubule associated protein tau)
- NEFH (neurofilament heavy chain)
- PFN1 (profilin 1)
- EXOSC9 (exosome component 9)
- PRPH (peripherin)
- PSAP (prosaposin)
- PSEN1 (presenilin 1)
- RYR1 (ryanodine receptor 1)
- ATXN1 (ataxin 1)
- SCN4A (sodium voltage-gated channel alpha subunit 4)
- TBCD (tubulin folding cofactor D)
- UCHL1 (ubiquitin C-terminal hydrolase L1)
- VCP (valosin containing protein)
- VRK1 (VRK serine/threonine kinase 1)
- SQSTM1 (sequestosome 1)
- AIFM1 (apoptosis inducing factor mitochondria associated 1)
- SLC6A5 (solute carrier family 6 member 5)
- VAPB (VAMP associated protein B and C)
- SCO2 (synthesis of cytochrome C oxidase 2)
- GPHN (gephyrin)
- KIF1C (kinesin family member 1C)
- MORC2 (MORC family CW-type zinc finger 2)
- SYNE1 (spectrin repeat containing nuclear envelope protein 1)
- TARDBP (TAR DNA binding protein)
- CHMP2B (charged multivesicular body protein 2B)
- TBK1 (TANK binding kinase 1)
- TREM2 (triggering receptor expressed on myeloid cells 2)
- TMEM106B (transmembrane protein 106B)
- ANO10 (anoctamin 10)
- VPS13D (vacuolar protein sorting 13 homolog D)
- PNPLA2 (patatin like domain 2, triacylglycerol lipase)
- CEP126 (centrosomal protein 126)
- CPLANE1 (ciliogenesis and planar polarity effector complex subunit 1)
- SPG11 (SPG11 vesicle trafficking associated, spatacsin)
- FBXO38 (F-box protein 38)
- ATAD1 (ATPase family AAA domain containing 1)
- LRSAM1 (leucine rich repeat and sterile alpha motif containing 1)
- TOE1 (target of EGR1, exonuclease)
- C9orf72 (C9orf72-SMCR8 complex subunit)
- CHCHD10 (coiled-coil-helix-coiled-coil-helix domain containing 10)

Score below 0.1, mostly text-mined (42):
- L1CAM (L1 cell adhesion molecule)
- FEZ1 (fasciculation and elongation protein zeta 1)
- CNTN2 (contactin 2)
- DSCAM (DS cell adhesion molecule)
- IGFALS (insulin like growth factor binding protein acid labile subunit)
- NTN1 (netrin 1)
- AIRE (autoimmune regulator)
- KLK3 (kallikrein related peptidase 3)
- BBS2 (Bardet-Biedl syndrome 2)
- BBS4 (Bardet-Biedl syndrome 4)
- CACNA1A (calcium voltage-gated channel subunit alpha1 A)
- CSE1L (chromosome segregation 1 like)
- CTNND1 (catenin delta 1)
- EGFR (epidermal growth factor receptor)
- GLI3 (GLI family zinc finger 3)
- ANOS1 (anosmin 1)
- KIF5A (kinesin family member 5A)
- KRAS (KRas proto-oncogene, GTPase)
- LY6E (lymphocyte antigen 6 family member E)
- MATN3 (matrilin 3)
- NCAM2 (neural cell adhesion molecule 2)
- NDN (necdin, MAGE family member)
- SLC25A3 (solute carrier family 25 member 3)
- PPT1 (palmitoyl-protein thioesterase 1)
- RAP1GAP (RAP1 GTPase activating protein)
- ROBO1 (roundabout guidance receptor 1)
- ROBO2 (roundabout guidance receptor 2)
- SOX10 (SRY-box transcription factor 10)
- NRP1 (neuropilin 1)
- BCAR1 (BCAR1 scaffold protein, Cas family member)
- ARFGEF2 (ARF guanine nucleotide exchange factor 2)
- SH2B2 (SH2B adaptor protein 2)
- CYFIP2 (cytoplasmic FMR1 interacting protein 2)
- DISC1 (DISC1 scaffold protein)
- MAGEL2 (MAGE family member L2)
- FEZF2 (FEZ family zinc finger 2)
- AMIGO1 (adhesion molecule with Ig like domain 1)
- TRIM46 (tripartite motif containing 46)
- KIRREL2 (kirre like nephrin family adhesion molecule 2)
- KIRREL3 (kirre like nephrin family adhesion molecule 3)
- CNTN4 (contactin 4)
- TMX2-CTNND1 (TMX2-CTNND1 readthrough (NMD candidate))
